Transcription factor: GPIHBP1 (glycosylphosphatidylinositol anchored high density lipoprotein binding protein 1)
Species: Homo sapiens
Database: TFLink, small-scale evidence

Targets (5):
- NCF1 (neutrophil cytosolic factor 1): inferred by curator [TRRUST]; PMID 18258815, 29087512, 15024088
- CDKN1A (cyclin dependent kinase inhibitor 1A): chromatin immunoprecipitation assay, inferred by curator [ReMap, TRRUST]; PMID 10030670, 29087512, 29126285
- MIF (macrophage migration inhibitory factor): inferred by curator [TRRUST]; PMID 29087512, 20383199
- DNMT1 (DNA methyltransferase 1): chromatin immunoprecipitation assay, inferred by curator [ReMap, TRRUST]; PMID 29087512, 29126285, 23249948
- AMH (anti-Mullerian hormone): inferred by curator [TRRUST]; PMID 29087512, 20383199
